GO term: protein domain specific binding
Species: Candidozyma auris
Database: Gene Ontology annotations
Description: Binding to a specific domain of a protein.
Identifier: GO:0019904
Synonyms: protein domain-specific binding
Parent terms: is a protein binding
Child terms with annotated genes: F-bar domain binding (1)
Aspect: molecular function
Evidence codes: IEA electronic annotation

Genes annotated directly: enables, IEA (4):
CJI97_005627, CJI97_004075, CJI97_001865, CJI97_005630

Further genes annotated to more specific terms (1):
- B9J08_004138
